Disease: autosomal dominant nonsyndromic deafness 89
Species: Danio rerio
Database: Alliance of Genome Resources disease annotations
Description: An autosomal dominant nonsyndromic deafness that has material basis in heterozygous mutation in the ATOH1 gene on chromosome 4q22.
Identifier: DOID:0070612
Synonyms: ATOH1-RELATED CONDITION; Deafness, autosomal dominant 89; DFNA89; HEARING LOSS, AUTOSOMAL DOMINANT 89
Parent terms: is a autosomal dominant nonsyndromic deafness
Evidence codes: IEA electronic annotation

Associated genes (3):
- atoh1a (atonal bHLH transcription factor 1a): implicated via orthology, IEA based on ATOH1 (Hsa)
- atoh1b (atonal bHLH transcription factor 1b): implicated via orthology, IEA based on ATOH1 (Hsa)
- atoh1c (atonal bHLH transcription factor 1c): implicated via orthology, IEA based on ATOH1 (Hsa)
